inorganic cation transmembrane transport
Mus musculus, miEAA, miRPathDB GO Biological process mature

microRNAs (8):
mmu-miR-151-5p mmu-miR-1983 mmu-miR-1b-3p mmu-miR-3097-5p mmu-miR-412-3p mmu-miR-471-3p mmu-miR-488-3p mmu-miR-669g
